Relations of Homo sapiens ABI2 in curated interaction databases, through Pathway Commons

ABI2 interacts with ABI1 (IntAct/BioGRID) [PMID 26496610, 28514442, 32296183, 33961781, 35831314]; ABI3 (IntAct/BioGRID) [PMID 30886144, 32296183]; ABL1 (IntAct/BioGRID/HPRD) [PMID 7590236, 12569093, 17101133, 27229929, 28514442, 33961781]; ABL2 (IntAct/BioGRID) [PMID 28514442, 32296183, 33961781]; ABLIM3 (IntAct/BioGRID) [PMID 32296183]; ACTB (BioGRID) [PMID 35271311]; ACTG1 (BioGRID) [PMID 35271311]; ACTMAP (IntAct/BioGRID) [PMID 32296183]; ADAM19 (BIND/IntAct/BioGRID) [PMID 12463424]; AHSG (BIND) [PMID 12463424]; AIRIM (IntAct/BioGRID) [PMID 32296183]; AKAP8L (IntAct/BioGRID) [PMID 32296183]; AKAP9 (IntAct/BioGRID) [PMID 32296183]; AMZ1 (IntAct/BioGRID) [PMID 28514442, 33961781]; ANKRD55 (IntAct/BioGRID) [PMID 32296183]; ANKS1A (BioGRID) [PMID 32296183]; APPL2 (BioGRID) [PMID 22863883]; ARHGAP12 (BioGRID) [PMID 33961781]; ARHGAP32 (IntAct/BioGRID) [PMID 25416956, 29892012]; ARMC7 (IntAct/BioGRID) [PMID 25416956, 29892012]; ATOSB (IntAct/BioGRID) [PMID 32296183]; ATP23 (IntAct/BioGRID) [PMID 32296183]; ATP2A2 (DIP) [PMID 24357318]; BAG4 (IntAct/BioGRID) [PMID 32296183]; BAIAP2 (BioGRID) [PMID 33961781, 35271311].
ABI2 interacts with BICD1 (BioGRID) [PMID 28718761]; BICD2 (BioGRID) [PMID 28718761]; BIN3 (IntAct/BioGRID) [PMID 32296183]; BLOC1S5 (IntAct/BioGRID) [PMID 32296183]; BLOC1S6 (IntAct/BioGRID) [PMID 25416956, 29892012, 32296183]; BORCS6 (IntAct/BioGRID) [PMID 32296183]; BRK1 (IntAct/DIP/BioGRID) [PMID 19363480, 21107423, 24357318, 24439376, 28514442, 33961781]; C10orf88 (IntAct/BioGRID) [PMID 28514442, 33961781]; C1orf216 (IntAct/BioGRID) [PMID 32296183]; C20orf202 (IntAct/BioGRID) [PMID 32296183]; C4orf17 (IntAct/BioGRID) [PMID 32296183]; CAMK2D (IntAct) [PMID 29426014]; CAP1 (BioGRID) [PMID 22863883]; CASKIN2 (IntAct/BioGRID) [PMID 28514442, 33961781]; CBLC (IntAct/BioGRID) [PMID 28514442, 33961781]; CCDC102B (IntAct/BioGRID) [PMID 25416956, 29892012, 32296183]; CCDC115 (IntAct/BioGRID) [PMID 32296183]; CCDC22 (IntAct/BioGRID) [PMID 28514442, 33961781]; CCDC57 (IntAct/BioGRID) [PMID 32296183]; CCDC74B (IntAct/BioGRID) [PMID 32296183]; CCHCR1 (IntAct/BioGRID) [PMID 25416956, 29892012, 32296183]; CDC42 (BioGRID) [PMID 31871319]; CDIPT (DIP) [PMID 24357318]; CDK6 (BioGRID) [PMID 22094256]; CENPH (IntAct/BioGRID) [PMID 32296183].
ABI2 interacts with CENPQ (IntAct/BioGRID) [PMID 32296183]; CEP44 (IntAct/BioGRID) [PMID 28514442, 32296183, 33961781]; CEP57 (IntAct/BioGRID) [PMID 32296183]; CFTR (IntAct) [PMID 36012204]; CGB2 (IntAct/BioGRID) [PMID 28514442, 33961781]; CIMIP2B (IntAct/BioGRID) [PMID 32296183]; CLPP (IntAct/BioGRID) [PMID 32296183]; COG3 (IntAct/BioGRID) [PMID 32296183]; CRX (IntAct/BioGRID) [PMID 25416956, 29892012]; CSNK1G3 (BioGRID) [PMID 35271311]; CUEDC1 (IntAct/BioGRID) [PMID 32296183]; CYFIP1 (IntAct/DIP/BioGRID) [PMID 19363480, 21107423, 24357318, 24439376, 28514442, 33961781 and 1 more]; CYFIP2 (IntAct/BioGRID) [PMID 28514442, 33961781]; DCTN2 (IntAct/BioGRID) [PMID 32296183]; DISC1 (IntAct/BioGRID) [PMID 32296183]; DLGAP2 (IntAct/BioGRID) [PMID 32296183]; DLGAP4 (IntAct/BioGRID) [PMID 32296183]; DNAI7 (IntAct/BioGRID) [PMID 32296183]; DNMBP (IntAct) [PMID 17101133]; DST (DIP) [PMID 24357318]; DTNB (IntAct/BioGRID) [PMID 21516116, 25416956, 29892012, 31515488, 32296183]; EFS (IntAct/BioGRID) [PMID 25416956, 29892012, 31515488, 32296183]; EGFR (IntAct/BioGRID) [PMID 35384245]; EGLN3 (IntAct/BioGRID) [PMID 25416956]; EGR4 (IntAct/BioGRID) [PMID 32296183].
ABI2 interacts with EIF3H (IntAct/BioGRID) [PMID 25416956, 29892012]; ENAH (BioGRID/HPRD) [PMID 17101133]; ENKD1 (IntAct/BioGRID) [PMID 32296183]; ENO1 (BioGRID) [PMID 22658674]; EPS8L1 (IntAct/BioGRID) [PMID 32296183, 33961781]; ESR1 (IntAct/BioGRID) [PMID 31527615]; EXOC7 (IntAct/BioGRID) [PMID 28514442, 33961781]; EZR (IntAct/BioGRID) [PMID 29568061]; FAM161B (IntAct/BioGRID) [PMID 32296183]; FAM90A1 (IntAct/BioGRID) [PMID 32296183]; FAM9C (IntAct/BioGRID) [PMID 32296183]; FBXL19 (IntAct/BioGRID) [PMID 32296183]; FGFR1 (IntAct/BioGRID) [PMID 35384245]; FGFR1OP2 (BioGRID) [PMID 33961781]; FGFR4 (IntAct/BioGRID) [PMID 35384245]; FHL5 (IntAct/BioGRID) [PMID 32296183]; FKBP1A (IntAct/BioGRID) [PMID 32296183]; FOXD4L1 (IntAct/BioGRID) [PMID 32296183]; FSD2 (BioGRID) [PMID 33961781]; GARRE1 (IntAct/BioGRID) [PMID 28514442, 33961781]; GAS2L2 (IntAct/BioGRID) [PMID 32296183]; GCC1 (IntAct/BioGRID) [PMID 25416956, 29892012]; GFAP (IntAct/BioGRID) [PMID 32296183, 32814053]; GGN (IntAct/BioGRID) [PMID 32296183]; GPANK1 (IntAct/BioGRID) [PMID 32296183].
ABI2 interacts with GRN (IntAct/BioGRID) [PMID 28514442, 33961781]; HGS (IntAct/BioGRID) [PMID 25416956, 29892012]; HHEX (IntAct/BioGRID) [PMID 32296183]; HNRNPK (IntAct/BioGRID) [PMID 25416956, 29892012, 32296183]; HOMER3 (IntAct/BioGRID) [PMID 25416956, 28514442, 29892012, 32296183, 33961781]; HOOK1 (BioGRID) [PMID 28718761]; HOOK3 (BioGRID) [PMID 28718761]; HSF2BP (IntAct/BioGRID) [PMID 32296183]; HSPA1A (BioGRID) [PMID 33961781]; HSPA1B (BioGRID) [PMID 33961781]; HSPA7 (BioGRID) [PMID 33961781]; IFT20 (IntAct/BioGRID/HPRD) [PMID 16189514, 25416956, 29892012, 32296183]; IHO1 (IntAct/BioGRID) [PMID 21516116, 25416956, 29892012, 32296183]; IKBIP (IntAct/BioGRID) [PMID 28514442]; INCA1 (IntAct/BioGRID) [PMID 32296183]; INO80B (IntAct/BioGRID) [PMID 32296183]; INSYN1 (IntAct/BioGRID) [PMID 32296183]; IRS1 (HPRD) [PMID 11018022]; JPH3 (IntAct) [PMID 32814053]; KHDRBS1 (BioGRID) [PMID 22745667]; KIAA1217 (IntAct/BioGRID) [PMID 25416956, 29892012, 32296183]; KIFC3 (IntAct/BioGRID) [PMID 25416956, 29892012, 32296183]; KLC2 (BioGRID) [PMID 33961781]; KNSTRN (IntAct/BioGRID) [PMID 32296183]; KRAS (BioGRID) [PMID 34079125].
ABI2 interacts with KRT13 (IntAct/BioGRID) [PMID 25416956, 29892012]; KRT14 (IntAct/BioGRID) [PMID 32296183]; KRT15 (IntAct/BioGRID/HPRD) [PMID 16189514, 25416956, 29892012, 32296183]; KRT18 (DIP) [PMID 24357318]; KRT19 (IntAct/DIP/BioGRID/HPRD) [PMID 16189514, 24357318, 29892012, 32296183]; KRT20 (IntAct/BioGRID/HPRD) [PMID 16189514, 29892012]; KRT24 (IntAct/BioGRID) [PMID 32296183]; KRT27 (IntAct/BioGRID) [PMID 32296183]; KRT31 (IntAct/BioGRID) [PMID 25416956, 29892012]; KRT33B (IntAct/BioGRID) [PMID 25416956]; KRT34 (IntAct/BioGRID) [PMID 32296183]; KRT36 (IntAct/BioGRID) [PMID 32296183]; KRT75 (IntAct/BioGRID) [PMID 32296183]; KRT8 (DIP) [PMID 24357318]; LAMP1 (IntAct/BioGRID) [PMID 29568061]; LCP1 (DIP) [PMID 24357318]; LENG1 (IntAct/BioGRID) [PMID 32296183]; LGALS9B (IntAct/BioGRID) [PMID 32296183]; LHX3 (IntAct/BioGRID) [PMID 32296183]; LHX4 (IntAct/BioGRID) [PMID 26186194, 28514442, 33961781]; LHX8 (IntAct/BioGRID) [PMID 32296183]; LIMA1 (DIP) [PMID 24357318]; LMO1 (IntAct/BioGRID) [PMID 32296183]; LMO2 (IntAct/BioGRID) [PMID 25416956, 29892012, 32296183]; LMO3 (IntAct/BioGRID) [PMID 32296183].
ABI2 interacts with LMO4 (IntAct/BioGRID) [PMID 32296183]; LNX1 (IntAct/BioGRID) [PMID 32296183]; LURAP1 (IntAct/BioGRID) [PMID 32296183]; LZTS2 (IntAct/BioGRID) [PMID 32296183]; MAGEA1 (IntAct/BioGRID) [PMID 32296183]; MAPT (IntAct) [PMID 35063084]; MCM7 (BioGRID) [PMID 26871637]; MED10 (IntAct/BioGRID) [PMID 32296183]; MED11 (IntAct/BioGRID) [PMID 32296183]; MED29 (IntAct/BioGRID) [PMID 32296183]; MEOX2 (BioGRID) [PMID 32296183]; MOV10 (BioGRID) [PMID 22658674]; MPDZ (BioGRID) [PMID 33961781]; MRFAP1 (IntAct/BioGRID) [PMID 32296183]; MRFAP1L1 (IntAct/BioGRID) [PMID 25416956, 29892012]; MRPL28 (IntAct/BioGRID) [PMID 32296183]; MRPL44 (IntAct/BioGRID) [PMID 25416956]; MYO15B (BioGRID) [PMID 32296183]; MYO18A (DIP) [PMID 24357318]; MYOG (IntAct/BioGRID) [PMID 32296183]; MYOZ3 (IntAct/BioGRID) [PMID 32296183]; NCK1 (BioGRID) [PMID 26871637, 33961781]; NCK2 (IntAct/BioGRID/HPRD) [PMID 16189514, 25416956, 26186194, 26871637, 28514442, 29892012 and 2 more]; NCKAP1 (IntAct/DIP/BioGRID) [PMID 19363480, 21107423, 24357318, 24439376, 28514442, 33961781 and 2 more]; NCKAP1L (IntAct/BioGRID) [PMID 28514442, 33961781].
ABI2 interacts with NCKIPSD (IntAct/BioGRID) [PMID 32296183]; NFASC (IntAct/BioGRID) [PMID 32296183]; NHS (BioGRID) [PMID 33961781]; NHSL1 (IntAct/DIP/BioGRID) [PMID 24357318, 28514442, 33961781]; NHSL2 (IntAct/BioGRID) [PMID 28514442, 32296183, 33961781]; NHSL3 (IntAct/BioGRID) [PMID 28514442, 33961781]; NLGN1 (IntAct) [PMID 24439376]; NME4 (IntAct/BioGRID) [PMID 32296183]; NTRK1 (BioGRID) [PMID 25921289]; NUP62 (IntAct/BioGRID) [PMID 25416956, 29892012, 31515488]; NXF1 (BioGRID) [PMID 22658674]; OBSL1 (IntAct/BioGRID) [PMID 28514442, 33961781]; OGT (BioGRID) [PMID 32994395]; OIP5 (IntAct/BioGRID) [PMID 32296183]; OOEP (IntAct/BioGRID) [PMID 32296183]; PAK2 (IntAct/BioGRID) [PMID 32296183]; PCDH10 (IntAct) [PMID 24439376]; PCDH17 (IntAct) [PMID 24439376]; PCM1 (IntAct/BioGRID/HPRD) [PMID 16189514, 29892012, 32296183]; PCMT1 (IntAct/BioGRID) [PMID 26186194, 28514442, 33961781]; PDLIM7 (IntAct/BioGRID) [PMID 32296183]; PFDN5 (IntAct/BioGRID) [PMID 32296183]; PHETA1 (IntAct/BioGRID) [PMID 32296183]; PHF1 (IntAct/BioGRID) [PMID 32296183]; PIK3C2A (DIP) [PMID 24357318].
ABI2 interacts with PIN1 (IntAct/BioGRID) [PMID 25416956, 29892012, 32296183]; PLEKHA4 (BioGRID) [PMID 31091453]; PLEKHN1 (IntAct/BioGRID) [PMID 32296183]; POMC (IntAct/BioGRID) [PMID 32296183]; PPIF (IntAct/BioGRID) [PMID 25416956, 29892012, 32296183]; PPP3CA (IntAct/BioGRID) [PMID 32296183]; PRAM1 (IntAct/BioGRID) [PMID 25416956]; PRDM14 (IntAct/BioGRID) [PMID 32296183]; PRDM6 (IntAct/BioGRID) [PMID 32296183]; PRKAA1 (IntAct/BioGRID) [PMID 25416956, 29892012]; PRKAA2 (IntAct/BioGRID) [PMID 25416956, 29892012, 32296183]; PRKN (BioGRID) [PMID 35509820]; PRR16 (IntAct/BioGRID) [PMID 25416956, 29892012, 32296183]; PRR20A (BioGRID) [PMID 32296183]; PRR20B (BioGRID) [PMID 32296183]; PRR20C (BioGRID) [PMID 32296183]; PRR20D (IntAct/BioGRID) [PMID 32296183]; PRR20E (BioGRID) [PMID 32296183]; PSMA1 (IntAct/BioGRID) [PMID 32296183]; PTPRE (IntAct/BioGRID) [PMID 27880917]; PTPRU (IntAct/BioGRID) [PMID 27880917]; PWWP2B (IntAct/BioGRID) [PMID 32296183]; RABEP1 (IntAct/BioGRID) [PMID 32296183]; RABGEF1 (IntAct/BioGRID) [PMID 32296183]; RAC1 (IntAct/DIP/BioGRID) [PMID 19363480, 31871319].
ABI2 interacts with RAC2 (BioGRID) [PMID 31871319]; RAC3 (BioGRID) [PMID 31871319]; RAPH1 (IntAct/BioGRID) [PMID 28514442, 33961781]; RASD1 (IntAct/BioGRID) [PMID 32296183]; RET (BioGRID) [PMID 16189514, 29892012, 32296183]; RGPD5 (IntAct/BioGRID) [PMID 28514442, 33961781]; RGPD6 (IntAct/BioGRID) [PMID 28514442, 33961781]; RHOF (BioGRID) [PMID 31871319]; RHOG (BioGRID) [PMID 31871319]; RNPS1 (IntAct/BioGRID) [PMID 32296183]; RPP25 (IntAct/BioGRID) [PMID 32296183]; RSPH14 (IntAct/BioGRID) [PMID 32296183]; RUSC1 (IntAct/BioGRID) [PMID 32296183]; SASS6 (IntAct/BioGRID) [PMID 28514442, 33961781]; SCGN (IntAct/BioGRID) [PMID 32296183, 33961781]; SDCBP (IntAct/BioGRID) [PMID 25416956, 29892012]; SH3BP1 (IntAct/BioGRID) [PMID 32296183]; SH3KBP1 (HPRD) [PMID 10858458]; SHANK3 (IntAct/BioGRID) [PMID 21653829]; SHMT2 (BioGRID) [PMID 22658674]; SIKE1 (BioGRID) [PMID 33961781]; SLA (IntAct/BioGRID) [PMID 32296183]; SMARCB1 (IntAct/BioGRID) [PMID 27229929]; SMARCD1 (IntAct/BioGRID) [PMID 32296183]; SNAP23 (IntAct/BioGRID/HPRD) [PMID 16189514].
ABI2 interacts with SNAP91 (IntAct/BioGRID) [PMID 32296183]; SNAPIN (IntAct/BioGRID) [PMID 32296183]; SNX18 (IntAct/BioGRID) [PMID 32296183]; SNX7 (IntAct/BioGRID) [PMID 32296183]; SORBS3 (IntAct/BioGRID) [PMID 32296183]; SPAG5 (BioGRID) [PMID 33961781]; SPG11 (BioGRID) [PMID 33961781]; STAM2 (IntAct/BioGRID) [PMID 25416956, 29892012, 32296183]; STMN4 (HPRD) [PMID 16169070]; STX19 (IntAct/BioGRID) [PMID 32296183]; STX4 (IntAct/BioGRID) [PMID 32296183]; TCF4 (IntAct/BioGRID) [PMID 25609649]; TFIP11 (IntAct/BioGRID) [PMID 25416956, 29892012, 31515488]; TGOLN2 (IntAct/BioGRID) [PMID 29568061]; TIMM50 (IntAct/DIP/BioGRID) [PMID 24357318, 28514442]; TLE5 (IntAct/BioGRID) [PMID 25416956, 29892012, 32296183]; TNIP1 (IntAct/BioGRID) [PMID 28514442, 33961781]; TPM1 (BioGRID) [PMID 22863883]; TPM2 (IntAct/BioGRID) [PMID 32296183]; TRAF3IP1 (IntAct/BioGRID) [PMID 17043677, 31413325]; TRIM25 (BioGRID) [PMID 29117863]; TRIM32 (IntAct/BioGRID/HPRD) [PMID 18632609, 25416956, 25910212, 28514442, 29892012, 31515488 and 2 more]; TRIM67 (BioGRID) [PMID 36215168]; TRIM72 (IntAct/BioGRID) [PMID 32296183]; TRIML2 (IntAct/BioGRID) [PMID 32296183].
ABI2 interacts with TRIP6 (IntAct/BioGRID) [PMID 25416956, 29892012]; TUBB3 (HPRD) [PMID 16169070]; UBQLN2 (IntAct/BioGRID) [PMID 32296183]; UBR3 (IntAct/BioGRID) [PMID 28514442, 33961781]; UBXN11 (IntAct/BioGRID) [PMID 26186194, 28514442, 33961781]; USHBP1 (IntAct/BioGRID) [PMID 32296183]; USP2 (IntAct/BioGRID) [PMID 32296183]; VARS2 (IntAct/BioGRID) [PMID 25416956, 29892012, 32296183]; VASP (IntAct/BioGRID) [PMID 25416956, 29892012]; VCL (IntAct/BioGRID/HPRD) [PMID 16189514, 29892012]; VPS28 (IntAct/BioGRID) [PMID 32296183]; VPS37C (HPRD) [PMID 15509564]; WASF1 (IntAct/DIP/BioGRID) [PMID 19363480, 21107423, 24357318, 24439376, 28514442, 33961781 and 1 more]; WASF2 (IntAct/DIP/BioGRID/HPRD) [PMID 17101133, 24357318, 28514442, 33961781, 35271311, 35831314]; WASF3 (IntAct/DIP/BioGRID) [PMID 24357318, 28514442, 32296183, 33961781]; WASHC1 (BioGRID) [PMID 32296183]; WASHC3 (IntAct/BioGRID/HPRD) [PMID 16189514, 29892012, 31515488, 32296183]; WASL (IntAct/BioGRID) [PMID 26344197, 32296183]; WIPF1 (IntAct/BioGRID) [PMID 25416956, 29892012, 32296183]; WWOX (IntAct/BioGRID) [PMID 32296183]; YWHAB (IntAct/BioGRID) [PMID 28514442, 33961781]; YWHAE (BioGRID) [PMID 35271311]; YWHAH (IntAct/BioGRID) [PMID 28514442, 33961781]; YWHAZ (IntAct/BioGRID) [PMID 28514442, 33961781, 35271311]; ZFP90 (IntAct/BioGRID) [PMID 32296183].
ABI2 interacts with ZMYND12 (IntAct/BioGRID) [PMID 32296183]; ZNF474 (IntAct/BioGRID) [PMID 32296183]; ZNF511 (IntAct/BioGRID) [PMID 26186194, 28514442, 33961781]; ZNF688 (IntAct/BioGRID) [PMID 26871637, 32296183]; ZNF785 (BioGRID) [PMID 26871637, 32296183].